abnormal adrenal gland morphology
Mus musculus, Mouse Genome Informatics, Mammalian Phenotype annotations of single-gene genotypes

any structural anomaly of the pair of endocrine glands located above the kidney that are responsible for steroid hormone secretion from the cortex and neurotransmitter (such as epinephrine and norepinephrine) secretion from the medulla

Identifier: MP:0000639
Synonyms: abnormal adrenal body morphology; abnormal adrenal morphology; abnormal suprarenal body morphology; abnormal suprarenal gland morphology
Parent terms: is a abnormal endocrine gland morphology
Child terms with annotated genes: enlarged adrenal glands (34); increased adrenal gland tumor incidence (13); small adrenal glands (55); absent adrenal gland (13); abnormal adrenal cortex morphology (40); abnormal adrenal medulla morphology (17); ectopic adrenal gland (2); abnormal adrenal gland weight (6); adrenal gland cyst (3); abnormal adrenal gland development (3); abnormal adrenal gland capsule morphology (2)

Genes whose perturbation gives this phenotype (57):
- 2510009E07Rik (RIKEN cDNA 2510009E07 gene): 2510009E07Rik<em1(IMPC)Ccpcz>/2510009E07Rik<em1(IMPC)Ccpcz>
- Lmod3 (leiomodin 3 (fetal)): Lmod3<em1(IMPC)Mbp>/Lmod3<+>
- Acd (adrenocortical dysplasia): Acd<acd>/Acd<acd>; Acd<acd>/Acd<acd> PMID:8014601
- Pex7 (peroxisomal biogenesis factor 7): Pex7<tm1Nbra>/Pex7<tm1Nbra> PMID:20060764
- Ddx24 (DEAD box helicase 24): Ddx24<em1(IMPC)Mbp>/Ddx24<+>
- Fam32a (family with sequence similarity 32, member A): Fam32a<em1(IMPC)Mbp>/Fam32a<+>
- Odad3 (outer dynein arm docking complex subunit 3): Odad3<b2b1885Clo>/Odad3<b2b1885Clo>
- Apoe (apolipoprotein E): Apoe<tm1Unc>/Apoe<tm1Unc> PMID:10684907
- Catsper3 (cation channel, sperm associated 3): Catsper3<em2(IMPC)Mbp>/Catsper3<em2(IMPC)Mbp>
- Gfm2 (G elongation factor, mitochondrial 2): Gfm2<em1(IMPC)Mbp>/Gfm2<+>
- Slc17a8 (solute carrier family 17 (sodium-dependent inorganic phosphate cotransporter), member 8): Slc17a8<em1(IMPC)Mbp>/Slc17a8<em1(IMPC)Mbp>
- Bmerb1 (bMERB domain containing 1): Bmerb1<em1(IMPC)Ccpcz>/Bmerb1<em1(IMPC)Ccpcz>
- Abca1 (ATP-binding cassette, sub-family A member 1): Abca1<tm1Wpfl>/Abca1<tm1Wpfl> PMID:10980140
- Stk26 (serine/threonine kinase 26): Stk26<tm1b(EUCOMM)Hmgu>/Stk26<tm1b(EUCOMM)Hmgu>
- Ret (ret proto-oncogene): Ret<tm2.1Cos>/Ret<tm2.1Cos> PMID:10675330
- Gramd1b (GRAM domain containing 1B): Gramd1b<em1Pton>/Gramd1b<em1Pton> PMID:30220461
- Npat (nuclear protein in the AT region): Npat<tm1b(EUCOMM)Wtsi>/Npat<tm1b(EUCOMM)Wtsi>
- Ubtf (upstream binding transcription factor, RNA polymerase I): Ubtf<em1(IMPC)Mbp>/Ubtf<+>
- Niban3 (niban apoptosis regulator 3): Niban3<em1(IMPC)Mbp>/Niban3<em1(IMPC)Mbp>
- Adam19 (ADAM metallopeptidase domain 19): Adam19<tm1Asf>/Adam19<tm1Asf> PMID:14975714
- Morc2a (microrchidia 2A): Morc2a<em1(IMPC)Wtsi>/Morc2a<em1(IMPC)Wtsi>
- Scg5 (secretogranin V): Scg5<tm1Led>/Scg5<tm1Led> PMID:10089884
- Lcat (lecithin cholesterol acyltransferase): Lcat<tm1Hgc>/Lcat<tm1Hgc> PMID:9188474
- Kiss1 (KiSS-1 metastasis-suppressor): Kiss1<tm1Coll>/Kiss1<tm1Coll> PMID:17563351
- Ldlr (low density lipoprotein receptor): Ldlr<tm1Her>/Ldlr<tm1Her> PMID:12937162
- Cyp11a1 (cytochrome P450, family 11, subfamily a, polypeptide 1): Cyp11a1<tm2Bcc>/Cyp11a1<tm2Bcc> PMID:18174359; Cyp11a1<tm1.1Bcc>/Cyp11a1<tm1.1Bcc> PMID:22962254
- Tnnc1 (troponin C, cardiac/slow skeletal): Tnnc1<tm1.1Jrpi>/Tnnc1<tm1.1Jrpi> PMID:28235781
- Pdik1l (PDLIM1 interacting kinase 1 like): Pdik1l<em1(IMPC)Mbp>/Pdik1l<em1(IMPC)Mbp>
- Star (steroidogenic acute regulatory protein): Star<tm1Klp>/Star<tm1Klp> PMID:9326645
- Foxd1 (forkhead box D1): Foxd1<tm1Lai>/Foxd1<tm1Lai> PMID:8666231
- srn (siren): srn/srn PMID:5418338
- Erbb3 (erb-b2 receptor tyrosine kinase 3): Erbb3<tm2Cbm>/Erbb3<tm2Cbm> PMID:9637684
- Nr3c1 (nuclear receptor subfamily 3, group C, member 1): Nr3c1<tm1Gsc>/Nr3c1<tm1Gsc> PMID:7628695; Nr3c1<Gt(ESKN92)Hgs>/Nr3c1<+> PMID:18697839
- Cfd (complement factor D): Cfd<em1(IMPC)Mbp>/Cfd<em1(IMPC)Mbp>
- Naa10 (N(alpha)-acetyltransferase 10, NatA catalytic subunit): Naa10<em1(IMPC)Mbp>/Y
- Gdap1 (ganglioside-induced differentiation-associated-protein 1): Gdap1<tm2b(KOMP)Wtsi>/Gdap1<tm2b(KOMP)Wtsi>
- Dusp12 (dual specificity phosphatase 12): Dusp12<em1(IMPC)Mbp>/Dusp12<+>
- Crh (corticotropin releasing hormone): Crh<tm1Maj>/Crh<tm1Maj> PMID:7830793
- B9d2 (B9 protein domain 2): B9d2<tm1a(EUCOMM)Wtsi>/B9d2<tm1a(EUCOMM)Wtsi>
- Tlr2 (toll-like receptor 2): Tlr2<tm1Kir>/Tlr2<tm1Kir> PMID:15546996
- Soat1 (sterol O-acyltransferase 1): Soat1<tm1Far>/Soat1<tm1Far> PMID:8943057
- Drgx (dorsal root ganglia homeobox): Drgx<em1(IMPC)Mbp>/Drgx<+>
- Mb21d2 (Mab-21 domain containing 2): Mb21d2<em1(IMPC)Mbp>/Mb21d2<em1(IMPC)Mbp>
- Gp2 (glycoprotein 2 zymogen granule membrane): Gp2<em1(IMPC)Mbp>/Gp2<em1(IMPC)Mbp>
- Or1e32 (olfactory receptor family 1 subfamily E member 32): Or1e32<em1(IMPC)Mbp>/Or1e32<em1(IMPC)Mbp>
- Avpr1a (arginine vasopressin receptor 1A): Avpr1a<tm1Gzt>/Avpr1a<tm1Gzt> PMID:16682631
- Katnip (katanin interacting protein): Katnip<em1(IMPC)Mbp>/Katnip<+>
- Kcne3 (potassium voltage-gated channel, Isk-related subfamily, gene 3): Kcne3<tm1Gwab>/Kcne3<tm1Gwab> PMID:24225147
- Pdss1 (prenyl (solanesyl) diphosphate synthase, subunit 1): Pdss1<em1(IMPC)Mbp>/Pdss1<+>
- Acoxl (acyl-Coenzyme A oxidase-like): Acoxl<em1(IMPC)Mbp>/Acoxl<em1(IMPC)Mbp>
- Trabd2b (TraB domain containing 2B): Trabd2b<em2(IMPC)Ccpcz>/Trabd2b<em2(IMPC)Ccpcz>
- Lipa (lipase A, lysosomal acid type): Lipa<tm1Hodu>/Lipa<tm1Hodu> PMID:9700186
- Tmem237 (transmembrane protein 237): Tmem237<tm1b(EUCOMM)Hmgu>/Tmem237<+>
- Atg5 (autophagy related 5): Atg5<tm1Nmz>/Atg5<tm1Nmz> PMID:16625204
- Trabd (TraB domain containing): Trabd<em1(IMPC)Mbp>/Trabd<em1(IMPC)Mbp>
- Mief1 (mitochondrial elongation factor 1): Mief1<em1(IMPC)Mbp>/Mief1<em1(IMPC)Mbp>
- Tas2r102 (taste receptor, type 2, member 102): Tas2r102<em1(IMPC)Bay>/Tas2r102<em1(IMPC)Bay>

Further genes annotated to more specific terms (123):
a, Abcb9, Abcd1, Acvr1b, Adamts1, Adnp2, Aip, Aire, Alad, Anxa1, Apc, Arid5b, Armc5, Atl3, Atp6v1b2, Avpr1b, b2b3121Clo, B4galt1, Braf, Brca2, Brd9, Ccdc198, Cdkn1b, Cdkn1c, Cdkn2c,
Chgb, Cited2, Coa5, Cox6b1, Cpap, Crhr1, Cxcr2, Cyp11b1, Cyp11b2, Cyp27a1, Ddost, Dip2c, Dkc1, Dlgap1, Drd2, Efna5, Egln3, Erlin1, Eya4, Fbxo9, Fcmr, Fgfr2, Gli3, Glrb, Gpc2,
H6pd, Hk3, Hmga2, Hmgn1, Hsd11b1, Hsd17b4, Igf2, Inha, Iqcm, Kiss1r, Klhl12, Lamp1, Lepr, Lhcgr, Lhx3, Ly6e, Man2b2, Mc2r, Men1, Mllt6, Mogs, Mrap, Mrgprb2, Nell1, Nf1,
Nkx2-1, Nnt, Npc2, Nr0b1, Nr5a1, Ntrk2, Nxn, Osr1, Pah, Pbx1, Pdpk1, Pex13, Pex2, Pgbd1, Polb, Pomc, Ppargc1a, Psph, Pten, Rb1, Rgsc1324, Rgsc1328, Rsad1, Serp1, Slc23a2,
Slc30a4, Slc52a2, Sox10, Spop, Sptbn1, Stx1b, Syt1, Tbx19, Tenm4, Tgfb1, Tgfb2, Tmem248, Tmem35a, Trim13, Vamp2, Vav2, Vgf, Wdr11, Whrn, Wrn, Wt1, Wwox, Zfp521
